Set: Shwartzman phenomenon
Species: Homo sapiens
Database: Enrichr library Rare Diseases AutoRIF Gene Lists
Set type: genes associated with a disease
Resource: https://amp.pharm.mssm.edu/geneshot/

Genes (57):
ADA, ADO, ARHGEF1, BOLL, BROX, C1R, C1S, C3, C4B, C5, C6, C7, C9, CD14, CD1D, CD4, CD63, CHAD, CHRNA7, COMT, CRP, CXCL1, FAS, GAL, GLA,
GSR, HCK, HMGB1, HP, ICAM1, IL10, IL15, IL15RA, IL18, LOX, LPO, LSR, MAF, MAG, MAL, MIF, MPG, NKTR, OMP, PIP, POMC, PTGER4, REN, SERPINA10, SRC,
SRI, SYK, TF, TLR4, TNF, TTPA, XBP1
